# embryonic epiblast cell degeneration

Organism: Mus musculus
Source: Mouse Genome Informatics, Mammalian Phenotype annotations of single-gene genotypes

a retrogressive impairment of function or destruction of the cells comprising the transient structure derived from the inner cell mass which lies above the hypoblast; the epiblast tissue gives rise to the three primary germ layers (ectoderm, definitive endoderm, and mesoderm) and to the extraembryonic mesoderm of the visceral yolk sac, the allantois, and the amnion

Genes whose perturbation gives this phenotype (2):
- Rybp (RING1 and YY1 binding protein): Rybp<tm1Nisa>/Rybp<tm1Nisa> PMID:16055728
- Serpinb5 (serine (or cysteine) peptidase inhibitor, clade B, member 5): Serpinb5<tm1Zha>/Serpinb5<tm1Zha> PMID:14985257

Identifier: MP:0011193
Parent terms: is a abnormal embryonic epiblast morphology
